Gene-disease associations from all sources, text mining included, DisGeNET
Organism: Homo sapiens
Each line gives the genes, then the name.

LEP, PER2, CLOCK -> Night Eating Syndrome
REM1, CALR, CYP2D6, UNG -> Nightmare Disorder
RAD50, MRE11, TH2LCRR -> Nijmegen Breakage Syndrome-Like Disorder
IFNA1, IFNA13, EFNB2, LGALS1 -> Nipah Virus Infection
FGF1 -> Nipple pain
HHAT -> Nivelon Nivelon Mabille syndrome
TFAP2B -> No permanent dentition
ACOX1, CACNA1C, MTOR, SCN8A, SH2B1 -> No social interaction
CDH5, CTNNB1, JUP -> No-Reflow Phenomenon
EMP1, HSPD1, IL12RB1, TNF -> Nocardia Infections
RAI1 -> Nocturnal Eating-Drinking Syndrome
MEIS1, REM1, RLS1, PTLS -> Nocturnal Myoclonus Syndrome
ADRB2 -> Nocturnal cough
GLRA1, GPHN, CHRNA4, TMTC3 -> Nocturnal epilepsy
AVP, ACE, CLOCK -> Nocturnal polyuria
LMOD1 -> Nodding Syndrome
PRKAG2 -> Nodoventricular Accessory Pathway
C9 -> Nodular Elastoidosis
VHL, CRTC1, TRIM11 -> Nodular Neoplasm
APOA1, SMUG1 -> Nodular amyloidosis
TGFBI -> Nodular corneal dystrophy
TTR -> Nodular cutaneous amyloidosis
FLNA, HNRNPK -> Nodular heterotopia
IGH, IL17A, TNFRSF1A, CDR3, IL23A -> Nodular lymphoid hyperplasia
CA9, KDR, LOX -> Nodular prostate
AR -> Nodulocystic acne
GSTM1, GSTM2 -> Noise-induced temporary threshold shift
SCN4A, CLCN1, SCN5A -> Non dystrophic myotonia
AANAT, CRY1, NFIL3, RORC, BHLHE40 -> Non-24 Hour Sleep-Wake Disorder
BCYRN1, LOX, MAPT -> Non-Alzheimer's dementia (e.g., Lewy body dementia, vascular or multi-infarct dementia; mixed dementia; frontotemporal dementia such as Pick's disease; and dementia related to stroke, Parkinson's or Creutzfeldt-Jakob diseases)
MUC16 -> Non-Bacterial Thrombotic Endocarditis
CDK4, EWSR1 -> Non-Cutaneous Melanoma
RPGRIP1 -> Non-Fatigable Positional Nystagmus
POMC, PCSK1, SST -> Non-Functioning Corticotroph Adenoma
INSM1, MCM7 -> Non-Functioning Endocrine Neoplasm
PVT1, ANO10, BACH2 -> Non-Hodgkin's lymphoma of central nervous system
BCL2, TP53, FH, AICDA, CLEC4D -> Non-Hodgkin's lymphoma transformed recurrent
LTC4S, TLR3, ARTN -> Non-Neoplastic Peripheral Nervous System Disorder
BMP4, LZTS2 -> Non-Neoplastic Urinary System Disorder
FGFR1, KRAS -> Non-Ossifying Fibroma
